SK-MEL-2
Homo sapiens, Harmonizome dataset Sanger Dependency Map Cancer Cell Line Proteomics

Link: https://cellmodelpassports.sanger.ac.uk/passports/SIDM00082
Set type: cell line
Association: gene-cell line associations by differential expression of genes across cell lines
Measurement: protein expression by mass spectrometry

Higher abundance (99):
- ACO2 (aconitase 2)
- ADGRG1 (adhesion G protein-coupled receptor G1)
- AKAP8 (A-kinase anchoring protein 8)
- AMPD2 (adenosine monophosphate deaminase 2)
- ANAPC16 (anaphase promoting complex subunit 16)
- ANKS1A (ankyrin repeat and sterile alpha motif domain containing 1A)
- ANXA5 (annexin A5)
- APEH (acylaminoacyl-peptide hydrolase)
- ASAH1 (N-acylsphingosine amidohydrolase 1)
- ASB9 (ankyrin repeat and SOCS box containing 9)
- ASPSCR1 (ASPSCR1 tether for SLC2A4, UBX domain containing)
- ATOX1 (antioxidant 1 copper chaperone)
- ATP6V1G1 (ATPase H+ transporting V1 subunit G1)
- BNIP1 (BCL2 interacting protein 1)
- CASP2 (caspase 2)
- CCDC134 (coiled-coil domain containing 134)
- CDC37 (cell division cycle 37, HSP90 cochaperone)
- CDK2 (cyclin dependent kinase 2)
- CGGBP1 (CGG triplet repeat binding protein 1)
- CLCN3 (Cl-/H+ antiporter 3)
- CLINT1 (clathrin interactor 1)
- CLTA (clathrin light chain A)
- CNOT6L (CCR4-NOT transcription complex subunit 6 like)
- CNP (2',3'-cyclic nucleotide 3' phosphodiesterase)
- COMT (catechol-O-methyltransferase)
- CTTN (cortactin)
- DDX55 (DEAD-box helicase 55)
- DESI1 (desumoylating isopeptidase 1)
- DNAJB4 (DnaJ heat shock protein family (Hsp40) member B4)
- DNAJB6 (DnaJ heat shock protein family (Hsp40) member B6)
- ECHDC1 (ethylmalonyl-CoA decarboxylase 1)
- EEA1 (early endosome antigen 1)
- EIF6 (eukaryotic translation initiation factor 6)
- FADD (Fas associated via death domain)
- FTSJ3 (FtsJ RNA 2'-O-methyltransferase 3)
- GNS (glucosamine (N-acetyl)-6-sulfatase)
- GSTO1 (glutathione S-transferase omega 1)
- HSPA2 (heat shock protein family A (Hsp70) member 2)
- HSPA4 (heat shock protein family A (Hsp70) member 4)
- IGF2BP2 (insulin like growth factor 2 mRNA binding protein 2)
- IGF2R (insulin like growth factor 2 receptor)
- IGSF8 (immunoglobulin superfamily member 8)
- LAMP2 (lysosome associated membrane protein 2)
- LOC105378547
- LYPLA2 (lysophospholipase 2)
- M6PR (mannose-6-phosphate receptor, cation dependent)
- MAGED2 (MAGE family member D2)
- MCAM (melanoma cell adhesion molecule)
- MLH1 (mutL homolog 1)
- MMP27 (matrix metallopeptidase 27)
- NAGA (alpha-N-acetylgalactosaminidase)
- NAPG (NSF attachment protein gamma)
- NME7 (NME/NM23 family member 7)
- NRAS (NRAS proto-oncogene, GTPase)
- OGT (O-linked N-acetylglucosamine (GlcNAc) transferase)
- ORC1 (origin recognition complex subunit 1)
- PAGE5 (PAGE family member 5)
- PCLO (piccolo presynaptic cytomatrix protein)
- PCMT1 (protein-L-isoaspartate (D-aspartate) O-methyltransferase)
- PCNT (pericentrin)
- PCOLCE (procollagen C-endopeptidase enhancer)
- PGK2 (phosphoglycerate kinase 2)
- PHAX (phosphorylated adaptor for RNA export)
- PLEKHO2 (pleckstrin homology domain containing O2)
- POLR2F (RNA polymerase II, I and III subunit F)
- POMP (proteasome maturation protein)
- PPFIA1 (PPFI scaffold protein A1)
- PPP1R3D (protein phosphatase 1 regulatory subunit 3D)
- PRKCSH (PRKCSH beta subunit of glucosidase II)
- PTPN23 (protein tyrosine phosphatase non-receptor type 23)
- PURB (purine rich element binding protein B)
- QDPR (quinoid dihydropteridine reductase)
- RAB28P1 (RAB28, member RAS oncogene family pseudogene 1)
- RAB7A (RAB7A, member RAS oncogene family)
- RANGAP1 (Ran GTPase activating protein 1)
- RRP12 (ribosomal RNA processing 12 homolog)
- RRP8 (ribosomal RNA processing 8)
- SCARB1 (scavenger receptor class B member 1)
- SERPINE2 (serpin family E member 2)
- SLC1A4 (solute carrier family 1 member 4)
- SNX33 (sorting nexin 33)
- SORT1 (sortilin 1)
- SRSF4 (serine and arginine rich splicing factor 4)
- STK10 (serine/threonine kinase 10)
- STUB1 (STIP1 homology and U-box containing protein 1)
- STX7 (syntaxin 7)
- STXBP5 (syntaxin binding protein 5)
- TCF20 (transcription factor 20)
- TCOF1 (treacle ribosome biogenesis factor 1)
- TFB2M (transcription factor B2, mitochondrial)
- TIMM13 (translocase of inner mitochondrial membrane 13)
- TIMM8A (translocase of inner mitochondrial membrane 8A)
- TIMM9 (translocase of inner mitochondrial membrane 9)
- TIPE3 (TNF alpha induced protein 8 like 3)
- TTC1 (tetratricopeptide repeat domain 1)
- UBLCP1 (ubiquitin like domain containing CTD phosphatase 1)
- VAT1 (vesicle amine transport 1)
- WDR55 (WD repeat domain 55)
- XRCC6 (X-ray repair cross complementing 6)

Lower abundance (100):
ABCB7 ABT1 ADGB ADH7 APOM ARHGDIB ASF1B ASTN1 ATPAF2 BASP1 BCL2L1 BCL7C BLOC1S1 BSDC1 C11orf68 CAB39L CACNA2D1 CCNK CDC27 CHMP4A CPNE2 DHX29 EPB41 EPS8L2 ERN2
EVA1A FAM162A FAM89A FERMT1 FGF11 FSAF1 GLYR1 GNAS GNG10 GPATCH3 GTF3C5 IMPACT ITFG1 ITPR2 KDM2A KIFC3 LAD1 LOC105373961 MAD2L1 MAN1B1 MEAF6 MED18 MED4 MEN1 MPO
MRPL16 MSLN NADK2 NBN NCALD NDFIP2 NFIB NKIRAS2 NOAZFP NRM OSBPL6 PHF10 PIGR PRDX2 PRKD2 PRKRIP1 RAB33B RBMS2 REPIN1 RHOQ RRAS2 RTN4IP1 SDF2 SDHA SEC24B
SHROOM3 SKA3 SLC12A4 SLC29A2 SMAP1 SRC STEAP4 SYNE3 TADA3 TOMM7 TOP3A TOR1B TRAPPC12 TRIM32 TRMU TTC22 TTTY16 TYR UBXN4 UQCRFS1 VPS13C YIPF1 YY1 ZBTB32 ZWILCH
